microRNA: gga-miR-1729-5p
Species: Gallus gallus
Database: miRDB v6.0
Method: targets predicted by MirTarget, scored from 50 to 100; a score above 80 is most likely real

Predicted targets, score 80 to 90 (72):
SMAP1, MUT, WSCD1, ELL, ELL2, DMTF1, BRD3, CCDC47, HDGFRP3, PIM3, SMG7, KAT6B, GDPD5, WNT9B, NACC2, CLASP1, SYT14, C6orf89, KIF3B, MTFR2, PLA2G15, BMPR1A, PROZ, PLEKHJ1, ZNF365,
TFAP2A, EPHX1L, CASC3, ARHGAP6, HMGCR, DNAAF9, SNAP29, INO80D, PIP4K2A, KIF5C, LOC427545, PHF3, ITPR2, FBN2, XYLT1, DPY19L1, XKR6, WDFY3, TPM3, ZBTB20, FAM13C, TOMM70, CDC37L1, DDX3X, CD276,
OTUD3, MARCHF4, MCUR1, PTPRT, ITGA8, GMIP, GPD2, GRIN2A, PHKA2, LRRC49, ADAM22, ZBTB21, GNAO1, RAB11AL, AP3M1, RASGRF2, DHX57, HSPB3, BCL11A, CDH11, ANO6, LARGE1

Predicted targets, score 90 to 100 (34):
CREB3L2 BMP10 SS18 COL21A1 ELOVL7 PAN3 ATP6V1C1 ARRDC4 LIMA1 SH3PXD2A DNAJC13 ATF2 TMOD3 ATL1 C19orf12 TBC1D4 RBM24 RAB22A SYT4 SEPTIN5 ABHD10 BIRC6 PPP4R3B ZNF592 TGFBR3
FRS2 SRSF7 ZNF423 BBS5 PITPNM3 TCF12 SRSF7L AP1S2 DLG1

Transcript models since retired from RefSeq, score 80 or more (66):
- XM_015272814
- XM_004942264
- XM_015296783
- XM_015278750
- XM_015278767
- XM_015296786
- XM_015288024
- XM_015296785
- XM_004946993
- XM_015298118
- XM_015284847
- XM_004941941
- XM_015288303
- XM_015296788
- XM_015283763
- XM_015275846
- XM_015287276
- XM_015277070
- XM_004943320
- XM_004943321
- NM_001031236
- XM_015291610
- XM_004935338
- XM_004935651
- XM_015283859
- XM_015287275
- XM_015283860
- XM_015283854
- XM_015283857
- XM_015278744
- XM_015278762
- XM_015284850
- XM_015284851
- XM_015288302
- XM_015280977
- XM_015287278
- XM_004940455
- XM_015301124
- XM_004946986
- XM_004950820
- XM_015296784
- XM_015284849
- XM_015275227
- XM_015283765
- XM_015291611
- XM_415687
- XM_015278741
- XM_420892
- XM_004947487
- XM_015283761
- XM_015284848
- XM_004946990
- XM_015287280
- XM_015284853
- XM_015291613
- XM_015292118
- XM_015291612
- XM_015281665
- XM_015275241
- XM_015278755
- XM_015283762
- XM_015287281
- XM_015286808
- XM_417344
- XM_015296394
- XM_004943322
